Disease: centronuclear myopathy X-linked
Species: Drosophila melanogaster
Database: Alliance of Genome Resources disease annotations
Description: A centronuclear myopathy that has material basis in X-linked inheritance of mutations in MTM1 on Xq28.
Identifier: DOID:0111225
Synonyms: CNMX; MTMX; XLCNM; X-linked myotubular myopathies; X-linked myotubular myopathy; XLMTM
Parent terms: is a centronuclear myopathy; is a congenital structural myopathy
Evidence codes: IEA electronic annotation

Associated genes (4):
- CG3632 (uncharacterized protein): implicated via orthology, IEA based on YMR1 (Sce)
- CG5026 (uncharacterized protein): implicated via orthology, IEA based on YMR1 (Sce)
- mtm (myotubularin): implicated via orthology, IEA based on MTM1 (Hsa), YMR1 (Sce), mtm1 (Dre) | implicated, CEC (P{TRiP.JF01114}unspecified) PMID:28637766
- Mtmr6 (Myotubularin related protein 6): implicated via orthology, IEA based on YMR1 (Sce)
